heat sensitivity: increased (part 2 of 10)
Saccharomyces cerevisiae S288C, Saccharomyces Genome Database phenotype annotations

Sensitivity to temperatures that are higher than optimal growth temperature.

Child terms with annotated genes: heat sensitivity: increased (hydrogen peroxide) (1); heat sensitivity: increased (2-deoxy-D-glucose) (1); heat sensitivity: increased (ricinoleic acid) (1); heat sensitivity: increased (glycerol) (1); heat sensitivity: increased ((1->6)-beta-D-glucan) (1); heat sensitivity: increased (glucitol) (1); heat sensitivity: increased (radicicol) (1)

Genes whose perturbation gives this phenotype, continued:
- PCA1 (cation-transporting P-type ATPase PCA1): null, homozygous diploid, systematic mutation set, elevated temperature (37°C) PMID:18780730
- TSR2: null, homozygous diploid, systematic mutation set, elevated temperature (37°C) PMID:18780730
- YNL115C: null, homozygous diploid, systematic mutation set, elevated temperature (37°C) PMID:18780730
- RMR1: null, homozygous diploid, systematic mutation set, elevated temperature (37°C) PMID:18780730
- SAS3: reduction of function, classical genetics, elevated temperature (37°C), severe growth defect at 37 °C PMID:38914563
- VPS28: null, homozygous diploid, systematic mutation set, elevated temperature (37°C) PMID:18780730
- PPA2: null, homozygous diploid, systematic mutation set, elevated temperature (37°C) PMID:18780730
- UME1 (Ume1p): null, homozygous diploid, systematic mutation set, elevated temperature (37°C) PMID:18780730; null, systematic mutation set, elevated temperature (37°C) PMID:19638689; null, systematic mutation set, elevated temperature (39°C), strong heat-sensitivity; absence of growth PMID:20398213
- COG5: null, homozygous diploid, systematic mutation set, elevated temperature (37°C) PMID:18780730; null, classical genetics, YPD | elevated temperature (37°C), decreased growth at elevated temperature PMID:40557545
- MRPL11: null, homozygous diploid, systematic mutation set, elevated temperature (37°C) PMID:18780730
- RPN9: null, classical genetics, elevated temperature (37°C) PMID:9584156; null, classical genetics, elevated temperature (37°C) PMID:11295494
- HPC2: null, classical genetics, elevated temperature (39°C) PMID:16449659; null, homozygous diploid, systematic mutation set, elevated temperature (37°C) PMID:18780730
- UGO1: null, systematic mutation set, elevated temperature (39°C), strong heat-sensitivity; absence of growth PMID:20398213
- SLD5: conditional, large-scale survey, elevated temperature (34°C), no growth PMID:18439903
- PRE5: conditional, large-scale survey, elevated temperature (37°C), no growth PMID:18439903
- TUP1 (chromatin-silencing transcriptional regulator TUP1): null, homozygous diploid, systematic mutation set, elevated temperature (37°C) PMID:18780730
- KAR2: conditional, classical genetics, restrictive temperature (37°C) PMID:2190988; conditional, homozygous diploid, restrictive temperature (37°C), arrest as unbudded cells PMID:2190988
- RPS30B: null, homozygous diploid, systematic mutation set, elevated temperature (37°C) PMID:18780730
- ABD1: conditional, classical genetics, elevated temperature (37°C), protein synthesis decreases upon temperature shift PMID:10924457
- SNR6: conditional, classical genetics, elevated temperature (37°C) PMID:17403781
- PCP1: null, homozygous diploid, systematic mutation set, elevated temperature (37°C) PMID:18780730
- DSL1: conditional, classical genetics PMID:15942868
- SPT7 (SAGA histone acetyltransferase complex subunit SPT7): null, homozygous diploid, systematic mutation set, elevated temperature (37°C) PMID:18780730; null, classical genetics, elevated temperature (37°C) PMID:33831401
- SEC14 (phosphatidylinositol/phosphatidylcholine transfer protein SEC14): conditional, classical genetics, elevated temperature (35°C) PMID:18753406
- GRX6: null, classical genetics PMID:18400945
- SLU7: conditional, classical genetics, elevated temperature (37°C) PMID:1406691
- CDC34: conditional, classical genetics, elevated temperature (37°C) PMID:2842867; conditional, classical genetics, elevated temperature (35°C) PMID:17028344
- SPC110: conditional, classical genetics, elevated temperature (37°C) PMID:16027220
- KAR5: overexpression, systematic mutation set, elevated temperature (39°C), exacerbates toxicity PMID:27693355
- APQ13: null, systematic mutation set, elevated temperature (39°C), strong heat-sensitivity; absence of growth PMID:20398213
- LOC1: null, homozygous diploid, systematic mutation set, elevated temperature (37°C) PMID:18780730; null, classical genetics, elevated temperature (37°C) PMID:31323064
- NPP1 (nucleotide diphosphatase/phosphodiesterase NPP1): null, homozygous diploid, systematic mutation set, elevated temperature (37°C) PMID:18780730
- TSC11: conditional, classical genetics, elevated temperature (37°C), temperature sensitivity is rescued by 1 M sorbitol PMID:15809876
- PFY1: null, classical genetics, elevated temperature (36°C) PMID:2404021; null, classical genetics, elevated temperature (37°C) PMID:24920614; reduction of function, classical genetics, elevated temperature (37°C) PMID:24920614
- GID8: null, homozygous diploid, systematic mutation set, elevated temperature (37°C) PMID:18780730
- SYS1 (Sys1p): null, homozygous diploid, systematic mutation set, elevated temperature (37°C) PMID:18780730
- VPS51 (Vps51p): null, homozygous diploid, systematic mutation set, elevated temperature (37°C) PMID:18780730
- RSM27: null, homozygous diploid, systematic mutation set, elevated temperature (37°C) PMID:18780730
- SRS2: null, homozygous diploid, systematic mutation set, elevated temperature (37°C) PMID:18780730
- MMM1: conditional, classical genetics, elevated temperature (33°C) PMID:17410204; null, homozygous diploid, systematic mutation set, elevated temperature (37°C) PMID:18780730
- TOS7: null, systematic mutation set, elevated temperature (37°C) PMID:19638689
- MRX7: null, homozygous diploid, systematic mutation set, elevated temperature (37°C) PMID:18780730
- SNU13: conditional, large-scale survey, elevated temperature (32°C), no growth PMID:18439903
- PEP3: null, homozygous diploid, systematic mutation set, elevated temperature (37°C) PMID:18780730
- TAF10: conditional, classical genetics, elevated temperature (37°C) PMID:11940675; conditional, classical genetics, elevated temperature (37°C) PMID:12840001
- SRL3: overexpression, systematic mutation set, elevated temperature (39°C), exacerbates toxicity PMID:27693355
- VPS52 (Vps52p): null, homozygous diploid, systematic mutation set, elevated temperature (37°C) PMID:18780730
- CUE3: null, systematic mutation set, elevated temperature (39°C), weak heat-sensitivity; formation of smaller colonies than WT PMID:20398213
- PEX22: null, homozygous diploid, systematic mutation set, elevated temperature (37°C) PMID:18780730
- MAC1: null, homozygous diploid, systematic mutation set, elevated temperature (37°C) PMID:18780730; null, systematic mutation set, elevated temperature (39°C), strong heat-sensitivity; absence of growth PMID:20398213
- MCM2: conditional, classical genetics, elevated temperature (38.5°C) PMID:9407029
- SLD7: conditional, large-scale survey, elevated temperature, very slow growth PMID:18439903
- RSM19: null, homozygous diploid, systematic mutation set, elevated temperature (37°C) PMID:18780730
- VAC8: null, homozygous diploid, systematic mutation set, elevated temperature (37°C) PMID:18780730; null, systematic mutation set, elevated temperature (39°C), medium heat-sensitivity PMID:20398213
- PGI1: conditional, classical genetics, elevated temperature (36°C) PMID:17248617
- SEC28: null, classical genetics, elevated temperature (37°C) PMID:9463377; null, systematic mutation set, elevated temperature (39°C), strong heat-sensitivity; absence of growth PMID:20398213
- CAF130: null, systematic mutation set, elevated temperature (37°C) PMID:19638689
- SPF1: null, homozygous diploid, systematic mutation set, elevated temperature (37°C) PMID:18780730
- CDC8: conditional, classical genetics, elevated temperature (36°C) PMID:17248617
- SIT4: conditional, classical genetics, elevated temperature (37°C) PMID:18357452; null, homozygous diploid, systematic mutation set, elevated temperature (37°C) PMID:18780730; null, systematic mutation set, elevated temperature (37°C) PMID:19638689; 4 more
- MGE1: conditional, classical genetics, elevated temperature (37°C) PMID:7628446; conditional, classical genetics, elevated temperature (37°C) PMID:10196216; conditional, classical genetics, elevated temperature (35°C), significantly reduced growth at 35 C, no growth at 37 C PMID:8524277; 1 more
- ARC18 (Arc18p): null, homozygous diploid, systematic mutation set, elevated temperature (37°C) PMID:18780730; null, systematic mutation set, elevated temperature (39°C), strong heat-sensitivity; absence of growth PMID:20398213
- GPI18: conditional, large-scale survey, elevated temperature (34°C), no growth PMID:18439903; null, heterozygous diploid, systematic mutation set, elevated temperature (37°C) PMID:18780730
- ATP11: null, homozygous diploid, systematic mutation set, elevated temperature (37°C) PMID:18780730
- MRPL4: null, homozygous diploid, systematic mutation set, elevated temperature (37°C) PMID:18780730
- HSP104: activation, classical genetics, elevated temperature (37°C) PMID:29788207; reduction of function, classical genetics, elevated temperature (37°C) PMID:29788207
- YJR018W: null, systematic mutation set, elevated temperature (39°C), medium heat-sensitivity PMID:20398213
- ARP8: null, homozygous diploid, systematic mutation set, elevated temperature (37°C) PMID:18780730; null, systematic mutation set, elevated temperature (37°C) PMID:19638689; null, systematic mutation set, elevated temperature (39°C), strong heat-sensitivity; absence of growth PMID:20398213
- CIK1: null, classical genetics, elevated temperature (37°C) PMID:10087265; null, systematic mutation set, elevated temperature (37°C) PMID:19638689; null, systematic mutation set, elevated temperature (39°C), strong heat-sensitivity; absence of growth PMID:20398213
- CDC53: conditional, classical genetics, elevated temperature (35°C) PMID:17028344
- YAR1: null, homozygous diploid, systematic mutation set, elevated temperature (37°C) PMID:18780730
- THO2: null, homozygous diploid, systematic mutation set, elevated temperature (37°C) PMID:18780730; null, classical genetics, elevated temperature (37°C) PMID:22314234
- NUP170: null, homozygous diploid, systematic mutation set, elevated temperature (37°C) PMID:18780730
- BDF1: conditional, classical genetics, elevated temperature (37°C) PMID:7816623; null, classical genetics, elevated temperature (37°C) PMID:7816623; null, homozygous diploid, systematic mutation set, elevated temperature (37°C) PMID:18780730; 1 more
- GCV3: null, homozygous diploid, systematic mutation set, elevated temperature (37°C) PMID:18780730
- HTB1: reduction of function, classical genetics, elevated temperature (37°C), doubling time almost doubled PMID:31337617; reduction of function, classical genetics, elevated temperature (37°C), doubling time increased by 50% PMID:31337617
- DET1: null, classical genetics, elevated temperature (37°C), upc2-1 mutant background PMID:19060182
- SWC4 (Swc4p): conditional, large-scale survey, elevated temperature (37°C), no growth PMID:18439903
- ARK1 (serine/threonine protein kinase ARK1): overexpression, systematic mutation set, elevated temperature (39°C), exacerbates toxicity PMID:27693355
- KEI1: conditional, large-scale survey, elevated temperature (37°C), very slow growth PMID:18439903; conditional, classical genetics, elevated temperature (37°C) PMID:19726565
- CDC40: null, classical genetics, elevated temperature (36°C) PMID:7753021; conditional, classical genetics, elevated temperature (37°C) PMID:2676722
- TSR3: null, classical genetics, elevated temperature (37°C) PMID:19806183
- SGT2: null, classical genetics, elevated temperature (40°C) PMID:21619481; null, classical genetics, elevated temperature (38°C) PMID:23285234
- SLX5: null, heterozygous diploid, systematic mutation set, elevated temperature (37°C) PMID:18780730
- ELP2: null, classical genetics, elevated temperature (38°C) PMID:11296232; null, homozygous diploid, systematic mutation set, elevated temperature (37°C) PMID:18780730
- RTC6: null, homozygous diploid, systematic mutation set, elevated temperature (37°C) PMID:18780730
- VPS69: null, systematic mutation set, elevated temperature (37°C) PMID:19638689
- SRP14: conditional, classical genetics, elevated temperature (36°C), slows and stops growth after ~16 hours PMID:10921896; conditional, large-scale survey, elevated temperature (37°C), slow growth PMID:18439903
- HCH1: null, classical genetics, elevated temperature (36°C) PMID:12504007; null, homozygous diploid, systematic mutation set, elevated temperature (37°C) PMID:18780730
- MPT5: null, classical genetics, elevated temperature (37°C), mutant cells lyse at elevated temperature PMID:17172436
- HAL9: null, homozygous diploid, systematic mutation set, elevated temperature (37°C) PMID:18780730
- COG1: null, classical genetics PMID:11703943; null, homozygous diploid, systematic mutation set, elevated temperature (37°C) PMID:18780730; null, systematic mutation set, elevated temperature (37°C) PMID:19638689
- YBR137W: null, classical genetics, elevated temperature (40°C) PMID:21619481
- RRP45: conditional, large-scale survey, elevated temperature (37°C), slow growth PMID:18439903
- SPT21: null, heterozygous diploid, systematic mutation set, elevated temperature (37°C) PMID:18780730
- TOA2: conditional, classical genetics, elevated temperature (38°C) PMID:16835452; reduction of function, classical genetics, elevated temperature (37°C) PMID:23814059
- COQ5: null, homozygous diploid, systematic mutation set, elevated temperature (37°C) PMID:18780730
- HXT4: null, homozygous diploid, systematic mutation set, elevated temperature (37°C) PMID:18780730
- GRX1: null, classical genetics, elevated temperature (39°C) PMID:29790350
- CST6: null, homozygous diploid, systematic mutation set, elevated temperature (37°C) PMID:18780730
- SIN4: unspecified, classical genetics, elevated temperature (38°C) PMID:11139488; null, homozygous diploid, systematic mutation set, elevated temperature (37°C) PMID:18780730; null, systematic mutation set, elevated temperature (39°C), strong heat-sensitivity; absence of growth PMID:20398213
- GVP36: null, classical genetics, elevated temperature (37°C) PMID:18156177
- PRE6: conditional, large-scale survey, elevated temperature (37°C), no growth PMID:18439903
- RTT106: null, homozygous diploid, systematic mutation set, elevated temperature (37°C) PMID:18780730
- MRPL17: null, homozygous diploid, systematic mutation set, elevated temperature (37°C) PMID:18780730
- YGL218W: null, systematic mutation set, elevated temperature (39°C), strong heat-sensitivity; absence of growth PMID:20398213
- KCS1: null, classical genetics, elevated temperature (37°C) PMID:10827188; null, homozygous diploid, systematic mutation set, elevated temperature (37°C) PMID:18780730; conditional, classical genetics, elevated temperature (37°C) PMID:19202276; 3 more
- STU1: conditional, classical genetics, elevated temperature (37°C) PMID:12058056; conditional, classical genetics, elevated temperature (35°C) PMID:12058056
- PEP5: conditional, classical genetics, elevated temperature (37°C) PMID:3524852; null, systematic mutation set, elevated temperature (39°C), strong heat-sensitivity; absence of growth PMID:20398213
- ARP2: conditional, classical genetics, elevated temperature (37°C), non-uniform arrest at 4 hrs; loss of ellipsoidal shape in unbudded cells, some cells are swollen wit PMID:8698808
- RAD55: null, homozygous diploid, systematic mutation set, elevated temperature (37°C) PMID:18780730; reduction of function, systematic mutation set, elevated temperature (42°C) PMID:34663920
- NUP84: null, homozygous diploid, systematic mutation set, elevated temperature (37°C) PMID:18780730; null, systematic mutation set, elevated temperature (37°C) PMID:19638689; null, systematic mutation set, elevated temperature (39°C), strong heat-sensitivity; absence of growth PMID:20398213
- MFB1: null, homozygous diploid, systematic mutation set, elevated temperature (37°C) PMID:18780730
- OST4 (olichyl-diphosphooligosaccharide--protein glycotransferase OST4): null, classical genetics, elevated temperature (37°C) PMID:8621712; null, systematic mutation set, elevated temperature (37°C) PMID:19638689; null, systematic mutation set, elevated temperature (39°C), strong heat-sensitivity; absence of growth PMID:20398213
- RPL33A: null, classical genetics, restrictive temperature (37°C) PMID:17548477; reduction of function, classical genetics, restrictive temperature (37°C) PMID:17548477; null, classical genetics, elevated temperature (37°C) PMID:35994100; 1 more
- ALF1: null, homozygous diploid, systematic mutation set, elevated temperature (37°C) PMID:18780730
- CSF1: null, homozygous diploid, systematic mutation set, elevated temperature (37°C) PMID:18780730
- MOT1 (DNA-binding ATPase): conditional, classical genetics, elevated temperature (37°C) PMID:7929582; conditional, classical genetics, elevated temperature (37°C) PMID:8293972; reduction of function, classical genetics, restrictive temperature (38°C) PMID:1312673
- NUP42: null, homozygous diploid, systematic mutation set, elevated temperature (37°C) PMID:18780730; null, systematic mutation set, elevated temperature (39°C), weak heat-sensitivity; formation of smaller colonies than WT PMID:20398213
- CAP2 (F-actin-capping protein subunit beta): null, homozygous diploid, systematic mutation set, elevated temperature (37°C) PMID:18780730; null, systematic mutation set, elevated temperature (37°C) PMID:19638689
- HCR1: null, homozygous diploid, systematic mutation set, elevated temperature (37°C) PMID:18780730
- SPT20 (Spt20p): null, classical genetics, elevated temperature (37°C) PMID:33831401
- AFG3: null, homozygous diploid, systematic mutation set, elevated temperature (37°C) PMID:18780730
- GPI12: conditional, large-scale survey, elevated temperature (37°C), no growth; slow growth at 34 deg C PMID:18439903
- RIP1: null, homozygous diploid, systematic mutation set, elevated temperature (37°C) PMID:18780730
- SPT6 (chromatin-remodeling histone chaperone SPT6): conditional, classical genetics, elevated temperature (37°C) PMID:3029564; reduction of function, classical genetics PMID:15531585; null, heterozygous diploid, systematic mutation set, elevated temperature (37°C) PMID:18780730; 3 more
- PEX17: null, homozygous diploid, systematic mutation set, elevated temperature (37°C) PMID:18780730
- YLR125W: null, systematic mutation set, elevated temperature (37°C) PMID:19638689
- TIM23: conditional, classical genetics, elevated temperature (37°C), both fermentable and nonfermentable carbon sources PMID:10830167; conditional, large-scale survey, elevated temperature (37°C), no growth PMID:18439903; conditional, classical genetics, elevated temperature (37°C) PMID:19017642; 1 more
- UNG1: null, homozygous diploid, systematic mutation set, elevated temperature (37°C) PMID:18780730
- CLC1: null, homozygous diploid, systematic mutation set, elevated temperature (37°C) PMID:18780730
- RPL3: conditional, large-scale survey, elevated temperature (37°C), no growth PMID:18439903
- NBL1: conditional, classical genetics, elevated temperature (37°C) PMID:19158380
- NAM2: null, homozygous diploid, systematic mutation set, elevated temperature (37°C) PMID:18780730
- SEC16: conditional, classical genetics, elevated temperature (37°C) PMID:22675024; conditional, classical genetics, elevated temperature (37°C) PMID:31851588
- GWT1: conditional, classical genetics, YPD | elevated temperature (37°C), mutant can grow on YPD medium plus 1 mM sorbitol or 0.3 M KCl PMID:12714589; conditional, classical genetics, elevated temperature (37°C) PMID:16361252
- LST4: null, homozygous diploid, systematic mutation set, elevated temperature (37°C) PMID:18780730
- VPS53: null, homozygous diploid, systematic mutation set, elevated temperature (37°C) PMID:18780730
- CBF5: conditional, large-scale survey, elevated temperature (37°C), no growth PMID:18439903
- FES1: null, classical genetics, elevated temperature (37°C) PMID:31242183; reduction of function, classical genetics, elevated temperature (37°C) PMID:31242183
- NUT2 (mediator complex subunit NUT2): reduction of function, classical genetics, elevated temperature (37°C) PMID:27688401
- RPA49: null, homozygous diploid, systematic mutation set, elevated temperature (37°C) PMID:18780730
- RPL31A (60S ribosomal protein eL31 RPL31A): null, homozygous diploid, systematic mutation set, elevated temperature (37°C) PMID:18780730
- RRP6: null, classical genetics, elevated temperature (37°C) PMID:9582370; null, classical genetics, elevated temperature (34°C) PMID:17704127; null, classical genetics, elevated temperature (38°C) PMID:18314501; 4 more
- POC4 (Poc4p): null, classical genetics, elevated temperature (37°C), mild heat sensitivity PMID:18278055; null, homozygous diploid, systematic mutation set, elevated temperature (37°C) PMID:18780730; null, systematic mutation set, elevated temperature (37°C) PMID:19638689; 2 more
- UBC9: conditional, classical genetics, elevated temperature (37°C) PMID:7800043; conditional, classical genetics, elevated temperature (37°C) PMID:8824207; conditional, classical genetics, elevated temperature (37°C) PMID:20504900; 3 more
- EFR3: conditional, classical genetics, elevated temperature (38°C) PMID:19075114
- SEC24: conditional, classical genetics, elevated temperature (37°C) PMID:10749860
- RPA43: null, heterozygous diploid, systematic mutation set, elevated temperature (37°C) PMID:18780730; reduction of function, systematic mutation set, elevated temperature (42°C) PMID:34663920
- TEL2: conditional, classical genetics, elevated temperature (37°C), slow growth after 80-100 generations as telomeres shorten PMID:8649421; conditional, classical genetics, elevated temperature (34°C) PMID:21552543
- ALG2 (GDP-Man:Man(1)GlcNAc(2)-PP-dolichol alpha-1,3-mannosyltransferase): conditional, classical genetics, elevated temperature (36°C) PMID:6369318
- RER2: reduction of function, classical genetics, elevated temperature (37°C) PMID:9858571; null, heterozygous diploid, systematic mutation set, elevated temperature (37°C) PMID:18780730
- SED4: null, classical genetics, elevated temperature (41°C) PMID:21291503
- VIK1: null, homozygous diploid, systematic mutation set, elevated temperature (37°C) PMID:18780730
- MLF3: null, homozygous diploid, restrictive temperature (37°C), Haploid null is not heat-sensitive PMID:16816427
- SLC1 (1-acylglycerol-3-phosphate O-acyltransferase SLC1): null, homozygous diploid, systematic mutation set, elevated temperature (37°C) PMID:18780730
- TAD3: conditional, large-scale survey, elevated temperature (30°C), no growth PMID:18439903
- WBP1: conditional, classical genetics, elevated temperature (37°C) PMID:1600939
- SPP381: conditional, large-scale survey, elevated temperature (37°C), no growth PMID:18439903
- SGT1: conditional, classical genetics, elevated temperature (37°C) PMID:10445024
- RSP5: conditional, classical genetics, elevated temperature (37°C) PMID:17986087; conditional, classical genetics, elevated temperature (37°C) PMID:21665996; conditional, classical genetics, elevated temperature (35°C) PMID:22761830; 2 more
- CDC33: conditional, classical genetics, elevated temperature (37°C) PMID:10229668; conditional, classical genetics, elevated temperature (35°C) PMID:3062383
- CMD1: conditional, classical genetics PMID:8310294; conditional, homozygous diploid, elevated temperature (37°C) PMID:1469052; conditional, classical genetics PMID:2044154
- RPS13: conditional, large-scale survey, elevated temperature (37°C), no growth PMID:18439903; null, heterozygous diploid, systematic mutation set, elevated temperature (37°C) PMID:18780730
- NPR1: null, homozygous diploid, systematic mutation set, elevated temperature (37°C) PMID:18780730
- GAA1: conditional, classical genetics, elevated temperature (37°C) PMID:3524852
- SIN3: null, homozygous diploid, systematic mutation set, elevated temperature (37°C) PMID:18780730; null, systematic mutation set, elevated temperature (39°C), strong heat-sensitivity; absence of growth PMID:20398213
- DIP2 (snoRNA-binding rRNA-processing protein DIP2): conditional, large-scale survey, elevated temperature (37°C), no growth PMID:18439903
- MRPL35: null, homozygous diploid, systematic mutation set, elevated temperature (37°C) PMID:18780730; conditional, classical genetics, YPG | elevated temperature (37°C) PMID:28931599
- EAF3: null, homozygous diploid, systematic mutation set, elevated temperature (37°C) PMID:18780730
- IES5: null, homozygous diploid, systematic mutation set, elevated temperature (37°C) PMID:18780730
- CBT1 (Cbt1p): null, systematic mutation set, elevated temperature (39°C), weak heat-sensitivity; formation of smaller colonies than WT PMID:20398213
- SLX8: null, homozygous diploid, systematic mutation set, elevated temperature (37°C) PMID:18780730
- NUF2: conditional, classical genetics, elevated temperature (37°C) PMID:8188751; conditional, large-scale survey, elevated temperature (30°C), no growth PMID:18439903; conditional, classical genetics, elevated temperature (33°C) PMID:22870406
- ALG11: null, classical genetics, elevated temperature (36°C) PMID:19929855
- APP1: null, homozygous diploid, systematic mutation set, elevated temperature (37°C) PMID:18780730
- TCD2: null, homozygous diploid, systematic mutation set, elevated temperature (37°C) PMID:18780730
- GPB1: overexpression, systematic mutation set, elevated temperature (39°C), exacerbates toxicity PMID:27693355
- FPR1: null, homozygous diploid, systematic mutation set, elevated temperature (37°C) PMID:18780730
- RMI1: conditional, classical genetics, elevated temperature (35°C) PMID:21343337
- MRPL50: null, classical genetics, elevated temperature (37°C) PMID:11967829
- BUD32: null, homozygous diploid, systematic mutation set, elevated temperature (37°C) PMID:18780730
- IDH2: null, homozygous diploid, systematic mutation set, elevated temperature (37°C) PMID:18780730
- CDC26: conditional, classical genetics, elevated temperature (36°C) PMID:17248617; null, homozygous diploid, systematic mutation set, elevated temperature (37°C) PMID:18780730; null, systematic mutation set, elevated temperature (37°C) PMID:19638689; 1 more
- RSM7: null, homozygous diploid, systematic mutation set, elevated temperature (37°C) PMID:18780730
- UTP23: conditional, large-scale survey, elevated temperature (37°C), no growth PMID:18439903
- SRV2: conditional, classical genetics, elevated temperature (37°C) PMID:2158860; null, heterozygous diploid, systematic mutation set, elevated temperature (37°C) PMID:18780730
- BDS1: null, homozygous diploid, systematic mutation set, elevated temperature (37°C) PMID:18780730
- SOV1: null, homozygous diploid, systematic mutation set, elevated temperature (37°C) PMID:18780730
- PCC1 (chromatin DNA-binding EKC/KEOPS complex subunit PCC1): conditional, classical genetics, elevated temperature (37°C) PMID:16874308; null, classical genetics, elevated temperature (34°C) PMID:16874308
- HIT1: null, homozygous diploid, systematic mutation set, elevated temperature (37°C) PMID:18780730
- YKU80 (ATP-dependent DNA helicase YKU80): null, homozygous diploid, systematic mutation set, elevated temperature (37°C) PMID:18780730; null, systematic mutation set, elevated temperature (37°C) PMID:19638689; null, classical genetics, elevated temperature (36°C) PMID:33724421
- ROX3: null, homozygous diploid, systematic mutation set, elevated temperature (37°C) PMID:18780730
- MEF1: null, homozygous diploid, systematic mutation set, elevated temperature (37°C) PMID:18780730
- DSD1: null, systematic mutation set, elevated temperature (39°C), weak heat-sensitivity; formation of smaller colonies than WT PMID:20398213
- RSC9: conditional, large-scale survey, elevated temperature (34°C), no growth PMID:18439903
- ERG2 (C-8 sterol isomerase ERG2): conditional, classical genetics, elevated temperature (37°C) PMID:7929582; null, homozygous diploid, systematic mutation set, elevated temperature (37°C) PMID:18780730
- PRE4: conditional, large-scale survey, elevated temperature (37°C), no growth PMID:18439903; null, heterozygous diploid, systematic mutation set, elevated temperature (37°C) PMID:18780730
- TIP20: conditional, classical genetics, elevated temperature (37°C), Also observed for carboxy-terminal truncations of 70 and 104 amino acidds PMID:9639310; conditional, classical genetics, elevated temperature (37°C) PMID:9639310
- SEC7: conditional, classical genetics, elevated temperature (37°C) PMID:15930122
- TOM7: null, homozygous diploid, systematic mutation set, elevated temperature (37°C) PMID:18780730
- RPL2A: null, homozygous diploid, systematic mutation set, elevated temperature (37°C) PMID:18780730
- SSL1: conditional, classical genetics, elevated temperature (37°C) PMID:7891722; conditional, large-scale survey, elevated temperature (37°C), no growth PMID:18439903
- RPS5: null, heterozygous diploid, systematic mutation set, elevated temperature (37°C) PMID:18780730
- MDM34: null, homozygous diploid, systematic mutation set, elevated temperature (37°C) PMID:18780730
- BIG1: conditional, large-scale survey, elevated temperature (37°C), no growth PMID:18439903
- MSR1: null, homozygous diploid, systematic mutation set, elevated temperature (37°C) PMID:18780730
- CGI121: null, homozygous diploid, systematic mutation set, elevated temperature (37°C) PMID:18780730
- MGA2: null, homozygous diploid, systematic mutation set, elevated temperature (37°C) PMID:18780730
